Organism: Homo sapiens
Source: DGIdb

Targets (5):
- FOLR1 (folate receptor alpha): DTC
- FOLR2 (folate receptor beta): DTC
- GART (phosphoribosylglycinamide formyltransferase, phosphoribosylglycinamide synthetase, phosphoribosylaminoimidazole synthetase): DTC
- PRPS1 (phosphoribosyl pyrophosphate synthetase 1): CIViC
- SLC19A1 (solute carrier family 19 member 1): DTC

Compound: LOMETREXOL
